# miR-276a-3p/276b-3p

Organism: Drosophila melanogaster
Source: TargetScan Fly 7.2
Method: predicted from conserved seed matches in 3' UTRs; 8mer sites are usually the strongest, then 7mer-m8 and 7mer-A1

Predicted targets whose best site is 7mer-a1 (48):
CG30389, CG17786, HisCl1, trv, Toll-6, slpr, ImpL2, CG31140, sol, CG42455, Hers, GlcAT-P, Ppn, Dop1R1, lama, pros, Usp10, Drep3, prage, H15, nej, Cyp18a1, CG43732, Rbfox1, ATP8B,
14-3-3zeta, CG13315, bs, aqz, CG46301, TkR99D, unc-13-4A, Corp, cdi, Hmx, CG31436, Dh44, Ppa, nAChRalpha6, foi, spin, CG46339, pirk, CG4297, CG32813, nSyb, Rim, CG46311

Predicted targets whose best site is 7mer-m8 (80):
CG4629, nAChRalpha1, svp, ACXD, PIG-Z, Fer1HCH, Tk, GCS1, Octbeta2R, Nlp, SERCA, spas, CG15247, CG32085, REPTOR, mamo, CG46320, CG33981, Mkp3, CG5550, ems, Mbs, fd96Ca, CG32206, Axud1,
CG7492, Abd-B, Ric, RSG7, kek6, Nf1, CG33523, Src64B, CG46244, tim, CG1695, CG8861, dysc, InR, CG32767, Ssdp, FeCH, CG15465, KP78a, GABA-B-R3, mei-P26, Kr, tei, CG31176, Sin3A,
didum, mnd, Rnb, Shaw, CG31678, CG34398, Pgant8, CG1662, ATPCL, Pino, robo2, sd, ClC-a, smog, CG17159, Axn, beat-Ic, CG13743, Dop1R2, CG30158, Drep2, pico, CG17162, Pvf1, Sln,
BBIP1, CG9636, Chpf, Gbeta5, Fur1

Predicted targets whose best site is 8mer (32):
- heph (hephaestus)
- orb2 (orb2)
- CG18265 (uncharacterized protein)
- CG8010 (uncharacterized protein)
- Sik2 (Salt-inducible kinase 2)
- Pak (p21-activated kinase)
- IA-2 (IA-2 protein tyrosine phosphatase)
- Proc (Proctolin)
- CG12496 (uncharacterized protein)
- Eh (Eclosion hormone)
- CG6330 (uncharacterized protein)
- Dsp1 (Dorsal switch protein 1)
- lov (jim lovell)
- Sytbeta (Synaptotagmin beta)
- brp (bruchpilot)
- CG7639 (uncharacterized protein)
- CG46309 (uncharacterized protein)
- pdm2 (POU domain protein 2)
- inaE (inactivation no afterpotential E)
- CG18178 (uncharacterized protein)
- RunxA (Runt related A)
- CG1208 (uncharacterized protein)
- Aef1 (Adult enhancer factor 1)
- NPFR (Neuropeptide F receptor)
- esg (escargot)
- tsl (torso-like)
- CG43693 (uncharacterized protein)
- esc (extra sexcombs)
- CG17734 (uncharacterized protein)
- Sema1a (Semaphorin 1a)
- Rdl (Resistant to dieldrin)
- Spec2 (Spec2)
